Organism: Macaca mulatta
Source: Gene Ontology annotations
Aspect: biological process
Evidence codes: IBA biological aspect of ancestor; IEA electronic annotation

Genes annotated directly (5):
- AKIRIN1 (akirin 1): involved in, IBA; IEA
- MYF5 (myogenic factor 5): involved in, IBA
- MYF6 (myogenic factor 6): involved in, IBA
- MYOD1 (myogenic differentiation 1): involved in, IBA
- MYOG (myogenin): involved in, IBA; IEA

Genes annotated directly: involved in, IEA (11):
HIF1AN IGFBP3 KAT5 LRRC8A MAP3K5 MEF2C PLCB1 RANBP3L SMYD1 SOX4 XKR8

GO term: positive regulation of myoblast differentiation
Any process that activates or increases the frequency, rate or extent of myoblast differentiation. A myoblast is a mononucleate cell type that, by fusion with other myoblasts, gives rise to the myotubes that eventually develop into skeletal muscle fibers.
Identifier: GO:0045663
Synonyms: up regulation of myoblast differentiation; up-regulation of myoblast differentiation; upregulation of myoblast differentiation
Parent terms: is a positive regulation of cell differentiation; is a regulation of myoblast differentiation
Regulates: positively regulates myoblast differentiation
